Organism: Mus musculus
Source: MSigDB 2026.2.Mm, Mammalian Phenotype Ontology

Members (18):
Grid2, Wdr81, Bcl2l2, Slc25a46, Hgsnat, Pvalb, Trap1, Cacna1a, Rhot1, Cmpk2, Rab7, Immt, Polg, Afg3l2, Ldhb, Opa1, Slc1a4, Kcnd3

Gene list: MP_ABNORMAL_NEURON_MITOCHONDRIAL_MORPHOLOGY
any structural anomaly of the semiautonomous, self replicating organelles in neurons
Exact source: MP:0014345
